Tityus metuendus: curated Gene Ontology annotations
Source: UniProt-GOA
Evidence codes: EXP inferred from experiment

extracellular region (cellular component, GO:0005576)
- P0DQU7 (Sodium channel toxin 2): located in, EXP PMID:29337221
- P0DQU4 (Probable bradykinin-potentiating peptide): located in, EXP PMID:29337221
- P0DQU5 (Potassium channel toxin): located in, EXP PMID:29337221
- P0DQU6 (Sodium channel toxin): located in, EXP PMID:29337221
- P0DQU3 (Potassium channel toxin): located in, EXP PMID:29337221
